Organism: Gallus gallus
Source: miRDB v6.0
Method: targets predicted by MirTarget, scored from 50 to 100; a score above 80 is most likely real

Predicted targets, score 80 to 90 (1):
- NPHP4 (nephrocystin 4)

Predicted targets, score 90 to 100 (1):
MTUS2

Transcript models since retired from RefSeq, score 80 or more (1):
XM_015297059

microRNA: gga-miR-137-5p
